wing blade ventral compartment
Drosophila melanogaster, FlyBase phenotype annotations (phenotypic class, or the anatomical structure affected)

Parts of the wing blade and margin which develop from the ventral compartment of the wing pouch.

Identifier: FBbt:00007166
Synonyms: ventral wing blade
Parent terms: is a compartment; part of wing margin; part of wing blade
Child terms with annotated genes: ventral row of wing sensilla (32)

Genes whose perturbation gives this phenotype (5):
- CycE (Cyclin E): CycE<hs.PO> PMID:8876197
- Dlw (Dorsal wing): Dlw<1> PMID:7600982
- mys (myospheroid): mys<8> PMID:10532829
- Ras64B (Ras oncogene at 64B): Ras64B<Val14> (maternal effect) PMID:2838380; Ras64B<Val14.hs> (maternal effect) PMID:2838380
- sno (strawberry notch): sno<71e1> PMID:8287794

Further genes annotated to more specific terms (31):
- wg (wingless)
- hh (hedgehog)
- Gart (GART trifunctional enzyme)
- Notum (notum)
- l(2)gl (lethal (2) giant larvae)
- Delta (delta)
- neur (neuralized)
- Dipr (Distal into proximal)
- ct (cut)
- Poxn (Pox neuro)
- dally (division abnormally delayed)
- fu (fused)
- sens (senseless)
- Su(H) (Suppressor of Hairless)
- tkv (thickveins)
- sax (saxophone)
- shi (shibire)
- ab (abrupt)
- br (broad)
- da (daughterless)
- Dll (Distal-less)
- arm (armadillo)
- N (Notch)
- sgg (shaggy)
- hry (hairy)
- sc (scute)
- salm (spalt major)
- nub (nubbin)
- pb (proboscipedia)
- ap (apterous)
- numb (numb)
